# alt

Organism: Homo sapiens
Source: Harmonizome dataset GeneRIF Biological Term Annotations
Set type: biological term
Association: gene-biological term associations from literature-supported statements describing functions of genes
Measurement: association by literature curation

Genes (39):
ADIPOQ ARNT XRCC6 ADH1B TNF HLA-DRB1 FTH1 HLA-A GNL3 COMT GGT2P GOT1 TERF1 RAD21 RBL2 GGT1 HAVCR2 MUS81 TLR3 IL6 PNPLA3 TOP3A BLM IL10 XRCC5
RAD54L FANCD2 ALPL GPT CXCL10 TP53 KRT18 TERT GCKR FTL PPP1R3B HFE IFNL3 WRN
